Organism: Gallus gallus
Source: miEAA, miRBase Seed family mature

microRNAs (1):
gga-miR-425-5p

microRNA set: AUGACAC
